Organism: Gallus gallus
Source: Gene Ontology annotations
Aspect: biological process
Evidence codes: IEA electronic annotation

Genes annotated directly (1):
- PNKD (paroxysmal nonkinesigenic dyskinesia): involved in, IEA

Further genes annotated to more specific terms (1):
- PARK2 (parkin RBR E3 ubiquitin protein ligase)

GO term: negative regulation of neurotransmitter secretion
Any process that stops, prevents, or reduces the frequency, rate or extent of the regulated release of a neurotransmitter.
Identifier: GO:0046929
Synonyms: down regulation of neurotransmitter secretion; down-regulation of neurotransmitter secretion; downregulation of neurotransmitter secretion
Parent terms: is a regulation of neurotransmitter secretion; is a negative regulation of neurotransmitter transport; is a negative regulation of secretion by cell
Regulates: negatively regulates neurotransmitter secretion
Child terms with annotated genes: negative regulation of spontaneous neurotransmitter secretion (1)
